# Hepatitis, Chronic

Organism: Homo sapiens
Source: DisGeNET, curated associations
Class: Disease or Syndrome

Associated genes (22):
- HGF (hepatocyte growth factor): score 0.35; CTD; 1 papers
- IFNA2 (interferon alpha 2): score 0.35; CTD; 1 papers
- TGFB1 (transforming growth factor beta 1): score 0.34; CTD; 1 papers
- COMMD1 (copper metabolism domain containing 1): score 0.32; CTD; 2 papers
- CASP3 (caspase 3): score 0.31; CTD; 1 papers
- CP (ceruloplasmin): score 0.31; CTD; 1 papers
- KRT19 (keratin 19): score 0.31; CTD; 1 papers
- STAT3 (signal transducer and activator of transcription 3): score 0.31; CTD; 1 papers
- ACTA2 (actin alpha 2, smooth muscle): score 0.30; CTD; 1 papers
- ATOX1 (antioxidant 1 copper chaperone): score 0.30; CTD; 1 papers
- ATP7A (ATPase copper transporting alpha): score 0.30; CTD; 1 papers
- CAT (catalase): score 0.30; CTD; 1 papers
- GPX1 (glutathione peroxidase 1): score 0.30; CTD; 1 papers
- KRT7 (keratin 7): score 0.30; CTD; 1 papers
- SMAD2 (SMAD family member 2): score 0.30; CTD; 1 papers
- MET (MET proto-oncogene, receptor tyrosine kinase): score 0.30; CTD; 1 papers
- MKI67 (marker of proliferation Ki-67): score 0.30; CTD; 1 papers
- MT1A (metallothionein 1A): score 0.30; CTD; 1 papers
- SOD1 (superoxide dismutase 1): score 0.30; CTD; 1 papers
- CCS (copper chaperone for superoxide dismutase): score 0.30; CTD; 1 papers
- COX17 (cytochrome c oxidase copper chaperone COX17): score 0.30; CTD; 1 papers
- GNMT (glycine N-methyltransferase): score 0.30; CTD; 1 papers

UMLS: C0019189
